Disease: MEHMO syndrome
Species: Homo sapiens
Database: GenCC gene-disease validity submissions
Identifier: MONDO:0010258

Genes (1):
- EIF2S3 (eukaryotic translation initiation factor 2 subunit gamma): definitive (x-linked, ClinGen) PMID:23063529 PMID:27333055; strong (x-linked, Genomics England PanelApp); strong (x-linked, Labcorp Genetics (formerly Invitae)) PMID:23063529 PMID:27333055; supportive (x-linked, Orphanet) PMID:28055140; 2 more
